# RCOR3

Organism: Homo sapiens
Source: miEAA, miRTarBase mature

microRNAs (9):
hsa-miR-4635, hsa-miR-5585-3p, hsa-miR-526b-5p, hsa-miR-200c-3p, hsa-miR-7152-5p, hsa-miR-10a-3p, hsa-let-7e-5p, hsa-miR-770-5p, hsa-miR-486-5p
